SSX4B (Homo sapiens): relations recorded in curated interaction databases

SSX4B interacts with C14orf119 (IntAct/BioGRID) [PMID 32296183]; CDR2 (BioGRID) [PMID 33961781]; FLACC1 (IntAct/BioGRID) [PMID 32296183]; HIF1A (IntAct/BioGRID/HPRD) [PMID 16189514, 21516116, 31515488, 33961781]; HNRNPA1L2 (BioGRID) [PMID 33961781]; LZTR1 (IntAct/BioGRID) [PMID 20211142]; PAX9 (IntAct/BioGRID) [PMID 20211142]; XBP1 (IntAct/BioGRID) [PMID 20211142].